Organism: Mus musculus
Source: miEAA, miRTarBase mature

microRNAs (29):
- mmu-miR-10a-5p
- mmu-miR-10b-5p
- mmu-miR-1195
- mmu-miR-1199-5p
- mmu-miR-129-5p
- mmu-miR-139-5p
- mmu-miR-149-5p
- mmu-miR-1896
- mmu-miR-18a-5p
- mmu-miR-18b-5p
- mmu-miR-24-3p
- mmu-miR-26a-5p
- mmu-miR-298-5p
- mmu-miR-3082-5p
- mmu-miR-3089-5p
- mmu-miR-324-3p
- mmu-miR-340-5p
- mmu-miR-363-5p
- mmu-miR-5135
- mmu-miR-541-5p
- mmu-miR-547-3p
- mmu-miR-654-5p
- mmu-miR-665-3p
- mmu-miR-682
- mmu-miR-706
- mmu-miR-709
- mmu-miR-759
- mmu-miR-804
- mmu-miR-9-5p

microRNA set: Lrrc58
